# UST-AS1

Organism: Homo sapiens
Source: Enrichr library lncHUB lncRNA Co-Expression
Set type: genes whose expression correlates most with the named gene across public RNA-seq samples
Resource: https://amp.pharm.mssm.edu/lnchub/

Genes (100):
ABI2, ADAM20, ARHGAP5, BAZ2B, BLTP1, C11orf65, C22orf39, CC2D2B, CCDC144A, CCSER2, CDR1, CHD2, CHD9, CPLANE1, CRYBG3, CYRIA, DGKI, DNAJB14, DSPP, ELOA2, ERCC6L2, EVI5, FAM184B, FER, HMBOX1,
HOMER1, HOOK3, JMY, KMT2C, KPNA5, KRABD5, LPCAT2, LRRTM2, MACF1, MBD5, MKLN1, MOB1B, MTX3, NF1, NFAT5, OR1B1, OR1L6, PDE8B, PDP2, PHC3, PLCZ1, POU5F2, PPM1L, PRDM5, PTPN4,
PURA, PYGO1, RCBTB1, RGPD5, RGPD6, RGPD8, SBF2, SCAPER, SETX, SHPRH, SLC16A7, SLC5A3, SLC9C1, SMAD2, SNX13, SP4, SPATA31G1, SPMIP2, ST6GAL2, TAOK1, TAS2R13, TAS2R19, TAS2R30, TAS2R31, TAS2R46,
TNRC6B, TRMT9B, TSHR, UST, VPS13D, WDR41, WDR74, YAF2, ZBTB20, ZC3H12C, ZC3H6, ZNF154, ZNF407, ZNF431, ZNF460, ZNF462, ZNF483, ZNF484, ZNF493, ZNF573, ZNF772, ZNF780B, ZNF793, ZSCAN23, ZYG11B
